Organism: Mus musculus
Source: miEAA, miRTarBase mature

microRNAs (3):
- mmu-miR-5101
- mmu-miR-669b-5p
- mmu-miR-703

microRNA set: Rem1
